Organism: Homo sapiens
Source: Enrichr library Rare Diseases GeneRIF Gene Lists
Set type: genes associated with a disease
Resource: https://www.ncbi.nlm.nih.gov/gene/about-generif

Genes (87):
IL13 COL1A1 FKBP5 DEFA3 CXCL5 ALB SNCG IGFBP1 BCL2L1 PPID PACSIN2 NFKB1 TLR5 DEFA1B ADORA2B MAPK14 HIF1A AGT MAPKAPK2 SLC9A3 CLTC ADIPOR2 CLCN5 S100A12 HMGB1
PAK2 ICAM1 CRP PXN ADGRA2 HDAC6 IL4 COL5A1 LSR DEFA5 CXCL13 PTK2 MAPK8 ARHGEF2 IL23A CASP3 RAC2 FAS FZD2 BCL2 CDC42 NOD2 CSPG4 CXCL10 CXCL8
RDX IGF1R NECTIN3 MSN IL16 SHANK2 ADIPOR1 AURKA JUN PAK1 MAPK3 DEFB4A NTS ARHGEF7 S100A9 TNF MAPK1 EZR ARHGAP1 FPR1 BAX MUC2 S1PR3 RHOA DEFA1
LEPR TLR4 HSP90B1 SLC11A1 MBL2 PDE4B MEFV RAC1 FOS SRC ROCK1 IL6

Gene set: Clostridium difficile
